Organism: Homo sapiens
Source: Harmonizome
Chemical-gene interactions curated from literature

## Indocyanine Green
A benzoindole that has formula C43H47N2NaO6S2. (Chemical Entities of Biological Interest Ontology, CHEBI_31696)
Genes: ABCB11, ABCB4, BAX, CASP9, SLC22A7, SLC22A8

## N-(1-(3-morpholin-4-ylphenyl)ethyl)-3-phenylacrylamide
Genes: KCNE1, KCNQ1, KCNQ2, KCNQ3, KCNQ4, KCNQ5


Collection: CTD Gene-Chemical Interactions
